# Vertical forehead creases

Organism: Homo sapiens
Source: Human Phenotype Ontology gene annotations

Vertical soft tissue creases in the midline of the forehead, often extending from the hairline to the brow, and seen with facial expression or when the face is at rest.

Genes with this phenotype in their diseases (2):
- PIGS (phosphatidylinositol glycan anchor biosynthesis class S): glycosylphosphatidylinositol biosynthesis defect 18 (OMIM:618143, 2/4)
- AFF4 (ALF transcription elongation factor 4): Cognitive impairment-coarse facies-heart defects-obesity-pulmonary involvement-short stature-skeletal dysplasia syndrome (ORPHA:444077, occasional)

Identifier: HP:0011221
Synonyms: Frontal creases of face; Vertical forehead rhytids; Vertical forehead wrinkles
Parent terms: is a Abnormal forehead morphology
